rRNA (uridine-2'-O-ribose)-methyltransferase activity
Homo sapiens, Gene Ontology annotations

Catalysis of the reaction: a uridine in rRNA + S-adenosyl-L-methionine = a 2'-O-methyluridine in rRNA + S-adenosyl-L-homocysteine + H+.

Identifier: GO:0008650
Synonyms: rRNA (uridine-2'-O-)-methyltransferase activity
Parent terms: is a rRNA (uridine) methyltransferase activity; is a RNA 2'-O-methyltransferase activity
Aspect: molecular function
Evidence codes: EXP inferred from experiment; IBA biological aspect of ancestor; IEA electronic annotation; IMP mutant phenotype; NAS non-traceable author statement

Genes annotated directly (2):
- FTSJ3 (FtsJ RNA 2'-O-methyltransferase 3): enables, IBA
- MRM2 (mitochondrial rRNA methyltransferase 2): enables, NAS PMID:11827451; EXP PMID:25074936; IMP PMID:35177605; IBA; 1 more
